GO term: regulation of interleukin-12 production
Species: Homo sapiens
Database: Gene Ontology annotations
Description: Any process that modulates the frequency, rate, or extent of interleukin-12 production.
Identifier: GO:0032655
Synonyms: regulation of IL-12 production
Parent terms: is a regulation of cytokine production
Regulates: regulates interleukin-12 production
Child terms with annotated genes: negative regulation of interleukin-12 production (15); positive regulation of interleukin-12 production (35)
Aspect: biological process
Evidence codes: IDA direct assay; IMP mutant phenotype; ISS sequence or structural similarity

Genes annotated directly (4):
- HLA-B (major histocompatibility complex, class I, B): involved in, IMP PMID:20008523
- FOXP1 (forkhead box P1): involved in, IDA PMID:18799727
- CD47 (CD47 molecule): involved in, IMP (occurs in dendritic cell) PMID:11509594
- MAST2 (microtubule associated serine/threonine kinase 2): involved in, ISS

Further genes annotated to more specific terms (49):
- AGER (advanced glycosylation end-product specific receptor)
- ARRB2 (arrestin beta 2)
- C1QBP (complement C1q binding protein)
- CCL19 (C-C motif chemokine ligand 19)
- CCR7 (C-C motif chemokine receptor 7)
- CD40LG (CD40 ligand)
- CLEC7A (C-type lectin domain containing 7A)
- CMKLR1 (chemerin chemokine-like receptor 1)
- DEFB124 (defensin beta 124)
- HLA-G (major histocompatibility complex, class I, G)
- HMGB1 (high mobility group box 1)
- HSPD1 (heat shock protein family D (Hsp60) member 1)
- IFNG (interferon gamma)
- IL10 (interleukin 10)
- IL12B (interleukin 12B)
- IL16 (interleukin 16)
- IL17A (interleukin 17A)
- IL23A (interleukin 23 subunit alpha)
- IL23R (interleukin 23 receptor)
- IRAK3 (interleukin 1 receptor associated kinase 3)
- IRF5 (interferon regulatory factor 5)
- ISL1 (ISL LIM homeobox 1)
- JAK3 (Janus kinase 3)
- LAPTM5 (lysosomal protein transmembrane 5)
- LEP (leptin)
- LGALS9 (galectin 9)
- LILRA5 (leukocyte immunoglobulin like receptor A5)
- LILRB1 (leukocyte immunoglobulin like receptor B1)
- LTB (lymphotoxin beta)
- MAPK11 (mitogen-activated protein kinase 11)
- MAPK14 (mitogen-activated protein kinase 14)
- MDK (midkine)
- MEFV (MEFV innate immunity regulator, pyrin)
- MIR21 (microRNA 21)
- PIBF1 (progesterone immunomodulatory binding factor 1)
- PLCB1 (phospholipase C beta 1)
- PLCG2 (phospholipase C gamma 2)
- RIPK2 (receptor interacting serine/threonine kinase 2)
- SCIMP (SLP adaptor and CSK interacting membrane protein)
- SLAMF1 (signaling lymphocytic activation molecule family member 1)
- SYK (spleen associated tyrosine kinase)
- THBS1 (thrombospondin 1)
- TIGIT (T cell immunoreceptor with Ig and ITIM domains)
- TIRAP (TIR domain containing adaptor protein)
- TLR2 (toll like receptor 2)
- TLR3 (toll like receptor 3)
- TLR4 (toll like receptor 4)
- TLR9 (toll like receptor 9)
- TNFSF4 (TNF superfamily member 4)
